UBE2J2
Homo sapiens, miEAA, miRTarBase mature

microRNAs (3):
hsa-miR-423-3p, hsa-miR-1301-3p, hsa-miR-155-5p
